Budd-Chiari syndrome
Xenopus laevis, Alliance of Genome Resources disease annotations

A hepatic vascular disease that is characterized by a spectrum of disease states, including anatomic abnormalities and hypercoagulable disorders, resulting in hepatic venous outflow occlusion.

Identifier: DOID:11512
Synonyms: BDCHS; Chiari's syndrome; Chiaris syndrome; Chiari syndrome; hepatic vein thrombosis; hepatic venous outflow obstruction
Parent terms: is a syndrome; is a hepatic vascular disease; is a Venous Thrombosis
Evidence codes: IEA electronic annotation

Associated genes (7):
- apoa1.L (apolipoprotein A-I L homeolog): marker via orthology, IEA based on APOA1 (Hsa)
- apoa1.S (apolipoprotein A-I S homeolog): marker via orthology, IEA based on APOA1 (Hsa)
- f5.L (coagulation factor V (proaccelerin, labile factor) L homeolog): implicated via orthology, IEA based on F5 (Hsa)
- jak2.L (Janus kinase 2 (a protein tyrosine kinase) L homeolog): implicated via orthology, IEA based on JAK2 (Hsa)
- jak2.S (Janus kinase 2 (a protein tyrosine kinase) S homeolog): implicated via orthology, IEA based on JAK2 (Hsa)
- mthfr.L (methylenetetrahydrofolate reductase (NAD(P)H) L homeolog): implicated via orthology, IEA based on MTHFR (Hsa)
- mthfr.S (methylenetetrahydrofolate reductase (NAD(P)H) S homeolog): implicated via orthology, IEA based on MTHFR (Hsa)
